# EGF extracell

Organism: Homo sapiens
Source: Enrichr library Pfam InterPro Domains
Set type: genes whose proteins contain a domain or belong to a family
Resource: ftp://ftp.ebi.ac.uk/pub/databases/interpro/

Genes (55):
- ADAM19 (ADAM metallopeptidase domain 19)
- MEGF11 (multiple EGF like domains 11)
- ITGB5 (integrin subunit beta 5)
- IPR013111
- ITGB4 (integrin subunit beta 4)
- ADAM23 (ADAM metallopeptidase domain 23)
- ITGBL1 (integrin subunit beta like 1)
- MEGF10 (multiple EGF like domains 10)
- DLL4 (delta like canonical Notch ligand 4)
- ITGB6 (integrin subunit beta 6)
- ITGB2 (integrin subunit beta 2)
- ITGB7 (integrin subunit beta 7)
- ODZ3
- FBN1 (fibrillin 1)
- SCARF1 (scavenger receptor class F member 1)
- NPNT (nephronectin)
- ADAM18 (ADAM metallopeptidase domain 18)
- EGFL7 (EGF like domain multiple 7)
- ADAM9 (ADAM metallopeptidase domain 9)
- ITGB3 (integrin subunit beta 3)
- TENM4 (teneurin transmembrane protein 4)
- NOTCH3 (notch receptor 3)
- RELN (reelin)
- TENM1 (teneurin transmembrane protein 1)
- LTBP4 (latent transforming growth factor beta binding protein 4)
- ADAM12 (ADAM metallopeptidase domain 12)
- NELL1 (neural EGFL like 1)
- TNR (tenascin R)
- TNN (tenascin N)
- ATRN (attractin)
- TIE1 (tyrosine kinase with immunoglobulin like and EGF like domains 1)
- EGFL6 (EGF like domain multiple 6)
- TNXB (tenascin XB)
- SCARF2 (scavenger receptor class F member 2)
- LRP1B (LDL receptor related protein 1B)
- PEAR1 (platelet endothelial aggregation receptor 1)
- VWCE (von Willebrand factor C and EGF domains)
- ADAM2 (ADAM metallopeptidase domain 2)
- ADAM32 (ADAM metallopeptidase domain 32)
- WIF1 (Wnt inhibitory factor 1)
- LRP2 (LDL receptor related protein 2)
- ITGB8 (integrin subunit beta 8)
- ADAM22 (ADAM metallopeptidase domain 22)
- STAB1 (stabilin 1)
- ATRNL1 (attractin like 1)
- HHIP (hedgehog interacting protein)
- ADAM15 (ADAM metallopeptidase domain 15)
- NELL2 (neural EGFL like 2)
- ADAM33 (ADAM metallopeptidase domain 33)
- ADAM11 (ADAM metallopeptidase domain 11)
- LTBP2 (latent transforming growth factor beta binding protein 2)
- STAB2 (stabilin 2)
- SVEP1 (sushi, von Willebrand factor type A, EGF and pentraxin domain containing 1)
- ADAM8 (ADAM metallopeptidase domain 8)
- DLL3 (delta like canonical Notch ligand 3)
